Organism: Homo sapiens
Source: Enrichr library Orphanet Augmented 2021
Set type: genes associated with a disease
Resource: http://www.orphadata.org/

Genes (101):
ABCE1 AIMP1 AK6 ALG5 BCAS2 BCCIP BTF3 CCDC59 CCT8 CEBPZ COX16 CWC15 CWC27 DARS1 DDX50 DLD DPM1 EEF1B2 EIF2A EIF2S1 EIF2S2 EIF3E EIF3M GTF2F2 IER3IP1
KGD4 LSM3 LSM5 LTV1 METAP2 METTL5 MMADHC MPHOSPH10 MPHOSPH6 MRPL1 MRPL13 MRPL32 MRPL39 MRPL47 MRPL50 MRPS10 MRPS18C MRPS35 NAA20 NDUFAF2 NDUFS4 NIFK NOL7 NOP58 NSA2
OSTC PAK1IP1 POLR1F POLR2K POMP PSMA1 PSMA2 PSMA3 PSMA4 PSMB1 PSMC2 PSMC6 PSMD14 PWP1 RBIS RBM34 RIOK2 RPF1 RPF2 RPL7 RPS27A RSL24D1 RTRAF RWDD4 SF3B6
SNRPB2 SNRPE SNRPG SNW1 SRP72 SSB SSBP1 TAF9 TBCA TFB2M THOC7 TIMM17A TIMM9 TMA16 TMEM126A TMEM126B TOMM5 TPRKB TRIAP1 TRMT10C TXNDC9 UCHL3 YEATS4 ZC3H15 ZCCHC10
ZCRB1

Gene set: Pelizaeus-Merzbacher-like disease due to AIMP1 mutation ORPHA:280293
